# citrulline metabolic process

Organism: Mus musculus
Source: miEAA, miRPathDB GO Biological process mature

microRNAs (1):
mmu-miR-16-5p
